GO term: kidney development
Species: Homo sapiens
Database: Gene Ontology annotations
Description: The process whose specific outcome is the progression of the kidney over time, from its formation to the mature structure. The kidney is an organ that filters the blood and/or excretes the end products of body metabolism in the form of urine.
Identifier: GO:0001822
Parent terms: is a animal organ development; part of renal system development
Child terms with annotated genes: metanephros development (63); mesonephros development (63); cell migration involved in kidney development (1); pronephros development (8); kidney morphogenesis (54); cell differentiation involved in kidney development (36); kidney vasculature development (22); nephron development (104); collecting duct development (11); juxtaglomerular apparatus development (3); renal inner medulla development (1); renal outer medulla development (1); renal cortex development (1); kidney epithelium development (100); kidney mesenchyme development (15); cell proliferation involved in kidney development (8); renal capsule development (1); kidney smooth muscle tissue development (2)
Aspect: biological process
Evidence codes: IBA biological aspect of ancestor; IDA direct assay; IEA electronic annotation; IEP expression pattern; IGI genetic interaction; IMP mutant phenotype; ISS sequence or structural similarity

Genes annotated directly (27):
- C1GALT1 (core 1 synthase, glycoprotein-N-acetylgalactosamine 3-beta-galactosyltransferase 1): involved in, IMP PMID:17228361
- REN (renin): involved in, IMP PMID:16116425
- BMP4 (bone morphogenetic protein 4): involved in, IMP PMID:18305125
- ACE (angiotensin I converting enzyme): involved in, IMP PMID:16116425; ISS
- AGT (angiotensinogen): involved in, IMP PMID:16116425
- WT1 (WT1 transcription factor): involved in, IGI with UniProtKB:P22561 PMID:11912180
- IFT54 (intraflagellar transport 54): involved in, IMP PMID:26487268
- AGTR1 (angiotensin II receptor type 1): involved in, IMP PMID:16116425; IBA
- GATA3 (GATA binding protein 3): involved in, IMP PMID:19248180; IMP PMID:19723756
- MME (membrane metalloendopeptidase): involved in, IEP PMID:22272689; IEA
- NPHP3 (nephrocystin 3): involved in, IMP PMID:20007846; IBA
- PROX1 (prospero homeobox 1): involved in, IEP PMID:8812486
- SALL1 (spalt like transcription factor 1): involved in, IMP PMID:16971658
- HNF1B (HNF1 homeobox B): involved in, IMP PMID:10720943; IMP PMID:16801329; IDA PMID:21281489
- ZNG1A (Zn regulated GTPase metalloprotein activator 1A): involved in, IMP PMID:31862704
- GREB1L (GREB1 like retinoic acid receptor coactivator): acts upstream of or within, IDA PMID:29100091 | involved in, IMP PMID:29100090; IBA
- LRP4 (LDL receptor related protein 4): involved in, IDA PMID:20381006
- CENPF (centromere protein F): involved in, IMP PMID:25564561
- WFS1 (wolframin ER transmembrane glycoprotein): involved in, IMP PMID:9817917
- PCSK9 (proprotein convertase subtilisin/kexin type 9): involved in, IEA; ISS PMID:12552133
- PCSK5 (proprotein convertase subtilisin/kexin type 5): involved in, IMP PMID:18519639; ISS PMID:8940009
- SIX2 (SIX homeobox 2): involved in, IMP PMID:18305125; ISS; IBA; IEA
- WNT4 (Wnt family member 4): involved in, IEP PMID:15312687
- TFAP2A (transcription factor AP-2 alpha): involved in, IMP PMID:21204207; IBA
- ITGA8 (integrin subunit alpha 8): involved in, IMP PMID:24439109; IEA
- PAX8 (paired box 8): involved in, IEP PMID:15494458
- STRA6 (signaling receptor and transporter of retinol STRA6): involved in, IMP PMID:17273977

Genes annotated directly: involved in, IEA (25):
- ALDH1A2 (aldehyde dehydrogenase 1 family member A2)
- APAF1 (apoptotic peptidase activating factor 1)
- ARL13B (ARF like GTPase 13B)
- ASS1 (argininosuccinate synthase 1)
- BLOC1S6 (biogenesis of lysosomal organelles complex 1 subunit 6)
- BMP6 (bone morphogenetic protein 6)
- CASP9 (caspase 9)
- CAT (catalase)
- CUL3 (cullin 3)
- CYP26A1 (cytochrome P450 family 26 subfamily A member 1)
- CYP26B1 (cytochrome P450 family 26 subfamily B member 1)
- EXOC5 (exocyst complex component 5)
- FADD (Fas associated via death domain)
- FBN1 (fibrillin 1)
- GFRA1 (GDNF family receptor alpha 1)
- HMGCS2 (3-hydroxy-3-methylglutaryl-CoA synthase 2)
- HPGD (15-hydroxyprostaglandin dehydrogenase)
- KCNJ8 (potassium inwardly rectifying channel subfamily J member 8)
- MPST (mercaptopyruvate sulfurtransferase)
- PKD2 (polycystin 2, transient receptor potential cation channel)
- SERPINF1 (serpin family F member 1)
- SLC34A1 (solute carrier family 34 member 1)
- SLIT2 (slit guidance ligand 2)
- SOX11 (SRY-box transcription factor 11)
- TRAF3IP2 (TRAF3 interacting protein 2)

Genes annotated directly: involved in, IBA (5):
- CEP290 (centrosomal protein 290)
- CYP4A11 (cytochrome P450 family 4 subfamily A member 11)
- CYP4A22 (cytochrome P450 family 4 subfamily A member 22)
- IFT88 (intraflagellar transport 88)
- INVS (inversin)

Genes annotated directly: involved in, ISS (8):
- HYAL2 (hyaluronidase 2)
- TGFBR1 (transforming growth factor beta receptor 1)
- TCF21 (transcription factor 21)
- LHX1 (LIM homeobox 1)
- TFAP2B (transcription factor AP-2 beta)
- FOXC1 (forkhead box C1)
- GLI2 (GLI family zinc finger 2)
- VEGFA (vascular endothelial growth factor A)

Genes annotated directly: involved in, ISS; IEA (11):
- ARL3 (ARF like GTPase 3)
- BAG6 (BAG cochaperone 6)
- HAS2 (hyaluronan synthase 2)
- HELLS (helicase, lymphoid specific)
- IFT25 (intraflagellar transport 25)
- IFT27 (intraflagellar transport 27)
- PKD1 (polycystin 1, transient receptor potential channel interacting)
- SIX1 (SIX homeobox 1)
- SULF1 (sulfatase 1)
- SULF2 (sulfatase 2)
- TGFB2 (transforming growth factor beta 2)

Further genes annotated to more specific terms (130):
AQP2 HOXA11 FGF2 FOXD1 SLC22A6 NUP133 PPP3CA MYO1E BASP1 MTSS1 LRRK2 NOTCH3 NRP1 WNT11 SIX4 RET ANGPT1 ANGPT2 PTPRO NPHS1 PDGFB HS3ST3B1 WNK4 IRX2 GDF6
SOX9 SDC4 ROBO2 PTCH1 MAGI2 CALB1 ITGA3 EDN1 TMEM59L CD34 BMPER KLF15 TACSTD2 SMO HEYL NOTCH1 SIM1 IRX1 BMP2 SMAD4 CD24 FOXJ1 CRLF1 HES1 EDNRA
KLHL3 FGFR2 COL4A4 STAT1 TEK COL4A3 ID3 WNT7B GPC3 VANGL2 NKX3-1 LGR4 SFRP1 SMAD6 CER1 HS3ST3A1 OSR2 KANK2 GREM1 HES5 SOX17 CTSH POU3F3 NUP107 CITED1
PRKX PECAM1 IQGAP1 PROM1 ACTA2 NOTCH2 NF1 SLC22A1 PAX2 AGTR2 SMAD7 UMOD SMAD1 ZBTB16 SEC61A1 NPNT NOG BMP7 SMAD5 EPCAM ENPEP PLCE1 PODXL DACT2 NUP85
ARG2 CR1 NIPBL MYC DLL1 SHH FGF8 IRX3 KIF26B FGF10 AQP1 OSR1 JAG1 MEF2C TGFB1 GDNF FGF1 PDGFRA EGR1 HOXD11 NPHS2 PDGFRB SOX8 SMAD2 SMAD3
SOX4 NUP160 ACAT1 MPV17 AQP11
